Factor: FOXK1 (forkhead box K1)
Organism: Homo sapiens
Source: GTRD 20.06 (part 2 of 2)
Method: at least one ChIP-seq meta-cluster of the factor in the promoter, -1000 to +100 bp from the transcription start site

Bound genes, continued:
H4C3, NDUFAF6, AL358790.1, FERRY3, DUS3L, SIRT2, ECH1, AKR1A1, BRD8, ATP9A, RPN1, ZNF688, EIF2A, PTP4A1, IFT140, ZMPSTE24, AL357078.1, PDE4A, ICMT, SIRT6, DNAJC11, ENSG00000260669, LRIG3-DT, EML3, SQLE-DT,
STX16, MS4A8, ENSG00000229931, EIPR1, ETS1, SEC13, NAPA, MFSD11, SUN1, AC005837.4, PAIP2, TNIP1, AL354919.2, MAP2K4P1, ASH1L, MIR6895, CSRNP3, GTF2IP12, CDCA8, LINC02724, SMCR8, RCC1, PPM1A, PDCL, RBM22,
IL24, PIM1, C3orf38, CPSF1, ENSG00000266929, RNF5, CARD10, MAGOH, RBM27-POU4F3, RNU4-89P, BUD23, RNPEP, HSP90B1, KCNAB2, VPS52, ZNF407-AS1, TOP3A, B4GALT6, POLR3A, KLHDC3, ENSG00000237193, ZBTB10, NUP133, NDUFB3, RNU6-1272P,
ENSG00000225975, CDKL1, UBE3C, TMEM204, RAD17, UTP3, ENSG00000269737, EXOSC3, RSF1, ZMAT2, GNA12, TCP11L2, COG4, PEX26, SRSF7, DDX41, ABCA7, ZNF324B, ETF1, EXOSC2, GSPT1, ARIH1, EXOC3, C6orf52, RNA5SP56,
STKLD1, EIF4A3, ATP5IF1, DDX19A-DT, CCDC32, RBFA, KLF13, RPLP0, WFDC3, NUFIP1, AL117332.1, ZZEF1, EMC1-AS1, GOLT1B, BMS1P4, FITM2, CALCOCO1, GABPA, ENSG00000260213, BCL6, ENSG00000236519, ENSG00000262619, KIF9, OXNAD1, MIR5188,
RABGEF1, LMNA, ZNF564, RFX2, KRAS, ITGA3, CNIH3, MIR2113HG, MRPS25, LOC124900431, RNA5SP218, NAXE, SH3GLB1, CCPG1, ENSG00000272801, WDR75, FZR1, GPAT4, RUNDC3A, PPIB, PKIB, STARD10, ERMARD, PCDH7, SPATA2,
CSTPP1, ASGR2, SLC8A2, VMA22, MIR5087, TMEM39A, FAM76A, SFT2D2, PPP1R13L, RFC3, ZBTB37, SAFB, EHBP1, MAN1B1-DT, ATG5, AC243773.2, VAMP7, PCNT, NUDT5, QTRT2, PHLPP1, TSC1, MCF2L, WDR25, MARS2,
DDX54, PRKRIP1, APTR, ENSG00000282827, ENSG00000214439, SREK1, ZNF565, RNY3, NACA, FLVCR1-DT, TBC1D16, ZNF490, FRG1HP, SAP30-DT, LINC02652, ENSG00000273154, EFNA1, TCP1, ATP6V0E2, SDHAP2, CRTC3, MRPL18, OGFOD2, PIP5K1C, CTPS1,
RNU1-58P, CDV3, PPP2R1A, RAB5B, ANAPC15, ZNF512B, MED21, CDR2, NVL, MCRS1, SLC1A5, MICALL2, CROCCP2, FLJ40288, ENSG00000278986, AP001107.3, SLC45A4, NCAPD2, ENSG00000253013, PSMD9, FAM50B, ARRDC2, GPKOW, AL360268.2, KPNA5,
SLC25A40, GIHCG, ENSG00000279737, DPH1, CRY2, ZNF503-AS2, MAST1, POLR1E, CGGBP1, BRD10, SNORD84, ENSG00000145979, FANCD2, ENOSF1, FTO, CSNK1G3, TMEM115, AL391335.1, SUMO1, UROD, TECPR2, KPNA6, IRAK4, EHD2, FZD8,
BLOC1S3, SBDSP1, ZNF3, SRGAP2C, ENSG00000186854, RRN3P1, RHBDD1, ZNF337, MRPS17, ENSG00000269546, NTRK3, STUM, LRRC27, HAUS1, G2E3, ZNF740, TTF2, ENSG00000272894, ENSG00000269307, INKA1, ENSG00000275038, AP001062.2, AC022364.1, VPS45, RSBN1L,
EFTUD2, EIF2AK3, EPCIP-AS1, TCP11L1, GET3, FOXK1, CDK12, SLC22A7, SECISBP2, C2CD2, RNU6ATAC34P, NDUFS2, ZNF17, RNF43, TRPV2, ENSG00000124224, NPRL2, BCCIP, ZNF140, ENSG00000280440, CDK3, SIRT1, FBXO45, GPATCH3, URB2,
CHAMP1, RNU6-881P, RBM28, NECTIN2, UBL7, OSER1-DT, JMJD1C, CHRM1, TCF7, YIPF3, SLC39A7, LINC03040, CD101-AS1, AFG3L2, DNAJB12, SLC47A1, ZDHHC16, STK35, ENSG00000256950, ZNF774, GYG2, C19orf18, H2BC13, GRK1, AC122719.2,
AL136131.2, SOCS7, ENSG00000279590, YKT6, RNF139, PIH1D2, PARK7, CRYGEP, ID2-AS1, TTC39A, TACO1, VPS26A, TZMP1, ENSG00000259474, RRS1-DT, GABPB2, AGO4, FOXO4, PHF8, SLTM, TACC1, CEP120, SRP14, C21orf58, PPWD1,
ENSG00000260443, CR559946.2, BIN1, AC018653.1, UBE3B, GCC2, TSR1, ENSG00000221990, KATNA1, ENSG00000249679, MINDY1, MIER1, SAMD11, RPRD2, COQ10A, LYPLAL1, ZBTB1, NCOA5, ZNF182, KIAA1143, UQCRC2, MAPK4, RPL26, DUS4L, RNA5SP155,
MOSPD3, GLMP, SLC12A4, ENSG00000249590, HADH, ELFN1-AS1, NAT1, HSPA4L, FOXJ3, SPG21, ENSG00000256566, FBXO28, NAP1L4, AL391988.1, ECHDC1, CTBP2, ENSG00000164053, ENSG00000273654, TSPO, BTBD8, AFMID, DPY19L2, LPIN1, RNU12, LSM5,
GTF2B, AL008721.2, DPH2, NARF-AS2, PLEKHA8, ENSG00000259316, METTL25, IQCK, BNIP1, BABAM1, TMEM245, AC011747.2, EIF3E, TMEM14B, LOC101927702, SHMT1, PUM1, THBS3, ZNF616, CRELD1, TEKT1, RMC1, IGHMBP2, AL121944.1, ENSG00000272921,
TTC31, LMTK3, RPAP1, ETV5, ZNF691-DT, LETMD1, ASXL2, PEX10, PKMYT1, RPUSD2, AGTPBP1, MPPE1, PIH1D1, USE1, PRSS12, MROH6, PRRT3, INVS, ATXN10, ECT2, AC004895.1, FOXP1, MBNL1-AS1, PRRC2C, KDM5B,
ZNF503, LRRC37B, HSPA8, ENSG00000214886, PRR5-ARHGAP8, CDK2AP2, TIMM17B, UBE2Z, CLIC4, CPAMD8, OSCAR, BPGM, NOCT, AC010519.1, ENSG00000130703, ZNF550, FANCI, PHF20L1, ZSCAN12, SHC1, ARL2, AL445490.1, SKP2, TMEM43, MASTL,
MIR7-3, MIR4418, AC010504.1, ZNF571, HACL1, AC091271.1, CACNB3, STPG1, AC068580.1, PRIM2, CRIM1-DT, CEMP1, HEXIM2, KGD4, PCTP, RPL36, ITGB2-AS1, SLC30A5, PNPT1, TPGS1, RAB18, ATAD2, RN7SL273P, SNX5, TICRR,
SMG6, CYB561D2, HOXB-AS1, ZNF771, VPS35, CLIC1, CDC123, RNF44, TYK2, H2AC15, RNF26, SPANXB1, GTF2H3, AC134772.1, TMEM201, MIR6726, HDHD5, ZNF223, MTCH1, ANKRD16, OGFOD3, STXBP2, MTMR14, LINC00958, LRRC8D,
ENSG00000228432, BTK, MLH1, SDHC, RPL7A, SIKE1, BCL9, PFDN6, RUBCN, ZFAND4, ICE2, CCDC30, PRKCSH, ENSG00000251131, GPRC5C, TPD52L2, SYT12, GPANK1, JMY, SPTBN4, BLZF1, TMEM170A, ENSG00000224157, NR2F1, ACSF3,
AL133467.2, MTR, ENSG00000272933, EOLA2, KHDC4, STAT3, ASPG, PSMF1, RNU6-2, GMDS, MIR17HG, ENSG00000281126, MRPS23, MED28-DT, LRSAM1, ZFPL1, CAT, WDR86-AS1, ME3, HMGB1, DIO3OS, CNPY1, GINS3, TCOF1, MADCAM1,
COMMD1, DTNBP1, RBM41, TTC14-DT, TNFSF14, BPTF, RTN2, INTS9, EYA3, ENSG00000255104, RAD21, HMOX1, LIAS, TAF4B, PPM1J, RNF167, LSG1, AGGF1, PFDN4P1, ZNF10, ZFP36L1, DDIT4, AC004160.1, ENSG00000256825, CYB5B,
LINC01562, ZC3H3, AC011815.1, ENSG00000274664, METRNL, DDX19A, ENSG00000257767, HAPLN2, PDCD10, LRRC40, FSAF1, TEX261, LOC124904890, SETX, AC008735.1, ERP44, EMX2OS, VTRNA1-2, DNAJC9-AS1, C1QTNF1, SS18, ZCCHC8, LOC124902629, PSMC5, BBIP1,
NDRG1, ENSG00000257155, H2AZ2-DT, VPS26C, ABLIM1, GLRX5, VPS13B, IMP4, CDCA3, ADARB1, ENSG00000256155, FDX2, LOC124900637, PHYHIP, SLC25A16, HCG25, FAM120A, TSC22D4, AGPAT1, CRAMP1, LINC02739, OLFM3, XPC, MAP1LC3B, TBL1X,
ADAM22, KPNB1-DT, LOC105371430, LYPD1, SAT1-DT, PKDCC, NEK8, POLR1C, SUPT7L, KIAA1191, SMG8, RABGAP1L, AC020910.5, ATG14, RAB5C, RADX, MRTO4, TEPSIN, CSAD, RRP1, ISL2, MRPS14, EGFLAM-AS2, ENSG00000225173, GORASP2,
DCAF8, SNHG32, USP4, ZNF8-DT, PPIA, CDK7, OSBPL9, ATG3, TSN, RBPMS, TXN2, FBL, G3BP1, SASS6, CCDC107, ROM1, ENSG00000270412, CCNC, MTRF1L, ANKRD11-AS2, SPC24, ENSG00000213783, TAF6L, HOXC9, NOC4L,
COPS7B, DPH5, COX7A2L, CCT3, ENSG00000228801, NLN, PKIG, SNRNP200, GIN1, HIVEP1, AC025031.4, ERLEC1, PAQR4, RAB14, DHX33, ZNF382, ENSG00000279861, LINC-PINT, TBX10, TNFAIP1, TOB1, RALY, KNL1, PDK4, UBR4,
AC015878.2, MFSD6, RNU6-784P, ELAC2, RNASE4, ZNF226, ANP32E, TMED10, CLTCL1, HDHD5-AS1, ENSG00000273049, ESPNL, ZNF526, FAM131C, ZNF786, RAB2A, FBXL20, AL139288.1, NTHL1, CHMP5, INPP5K, REV1, MAF1, METTL25B, AC011840.4,
PPRC1, LINC02901, ZNF200, NUP35, POLDIP2, ENSG00000224311, ENSG00000283156, DNM2, PPP1R10, AL031665.2, PSMD3, RN7SKP115, EXTL3, ZNF674, LINC00652, LINC01816, HIPK1-AS1, MARK2P12, STOML2, CAD, NUB1, ENSG00000232412, CFAP97, GPAM, POGZ,
COPS2, TESK2, AURKAIP1, LINC01278, GPR3, VRK3, MTF2, NR1D1, ITGB1, MTOR, ZNF225, ENSG00000258924, EYA4, FBXO38, ALKBH1, MIR3928, TRUB1, TTC41P, METTL4, C19orf25, TSSC4, EFCAB7, USPL1, DERL3, PLXND1,
CNGB1, CLPX, PDGFB, C8orf82, DENND2C, TAF9, INF2, ZNF540, NAA40, TBC1D15, DHPS, TBC1D22A, MAP3K11, CSF2RA, AL356488.2, PFDN4, U47924.2, COPS8, TNRC6B, ENSG00000261071, KIAA0586, ZNF791, MAT2A, LIAT1, CALHM5,
BTBD2, ARID5B, PAK4, COPG1, GPI, ENSG00000279865, MEF2A, ESR2, CCNE2, CNOT10, ZNF324, NLRC5, ORMDL2, CALM1, CDK14, ENSG00000250407, RNY4, PWP1, SLC33A1, MRNIP, SLC6A9, NEK2, PPP1R3D, DNAJC6, SEL1L,
ENSG00000269107, CBX3, TRUB2, TOM1L2, FBXO32, GCHFR, NEDD8-MDP1, RPS26P59, TBC1D29P, GNAS, C6orf89, LOC100507250, ENSG00000271853, SESN1, DNAJB8, PRR3, LIN52, LEF1-AS1, RBM8A, UBIAD1, MCM2, GOLGB1, DFFA, PEBP4-AS1, MACROD1,
ZFHX4, LRRD1, BDP1, SNRPG, ZFYVE1, SNX27, DLEU2, ILF3-DT, KNOP1, TSPAN1, KAT6B, OAZ2, CFAP20, PTGES, CDC23, XIST, AMER1, MIR4428, JUNB, RPL32P3, ENSG00000272888, ZNF260, ZNF250, PABPN1, AL355297.3,
ENSG00000255508, ZNF81, SNRPA, CDC50A, PDK2, KIFC1, HIF1A, RBPJ, GPBP1L1, CRMP1, BORCS7, PLEKHH3, AC005759.1, LCDR, PKN2, CCDC124, TIMM9, POGLUT1, ZBTB25, PEX1, PSPH, GIT1, PGBD4, ODAD3, EP400P1,
ENSG00000184220, ENSG00000231711, RPL31, CBLB, EXT1, MCM4, EPM2AIP1, SDK1, SHLD3, TLCD1, WNT2B, AL512604.3, TRMT10C, RAB13, DMGDH, NSUN4, VPS4B, MSH5-SAPCD1, CCT8, ZNF529-AS1, NATD1, POLR3E, ZNF341-AS1, CSTF3, GCC1,
TIMM8B, HIRA, NFKBIL1, FAM217B, NKTR, ZNF34, SELENOP, LEF1, U2SURP-AS1, HAUS4, ZNF143, RSRP1, RPL22, AC015849.2, LOC124900275, ULBP1, ZCCHC7, RPP30, RBL1, SLC6A6, AC008760.2, ZNF566-AS1, AC005540.1, MBOAT7, UBALD2,
TTC34, HTR7P1, AL451085.1, RN7SL2, NAGK, SMARCD1, MKLN1, CENPS, GALNS, C16orf95-DT, NLE1, ISG20, ALG10, RCCD1, FKBP14, MT-ND4, KIFC3, LINC03011, CLTC, ZNF345, IDH1, NDUFA3, RNF41, ZNF554, ATMIN,
GNAL, DDX11L10, GTPBP3, AC103724.3, TMEM41A, PINX1, ENSG00000227775, HECA, ZFAS1, WDR48, SNX12, PCNA, DAPK3, ARPC5, PSMC1, KIAA0319L, INTU, SPTBN1, FDPS, AC002310.4, TMEM167B, ATN1, HPGD, AC092068.1, CEPT1,
ISY1, PC, B4GAT1-DT, GNLY, AC098934.4, HTD2, PRADC1, CWF19L1, LINC01572, ENSG00000229582, TAT-AS1, DHDDS, SANBR, AJ003147.1, AC106028.2, KLHL17, CRYZ, TM2D1, DDX5, CANX, NKD2, SLC5A6, TAF12, INTS3, ENSG00000238141,
CEP95, ATPSCKMT, KIAA0319, GATA6, MET, HECTD1, RPP38-DT, LRRC59, RPS13, NUP214, DNAJC27, SNORA17B, LINC03126, RNU2-17P, UFSP2, LOC646012, ENSG00000264538, FLNC-AS1, ENSG00000243766, KPNA3, NDFIP1, ENSG00000225336, C7orf25, DDX46, ANKRD24,
CLYBL, GREB1L, ZKSCAN1, JRK, LAMTOR5, JUND, CENPQ, ENSG00000248275, ENSG00000248349, ZSWIM3, EGLN2, PARL, NADK, ENSG00000271500, ENSG00000242147, VPS51, CBFA2T2, DDX59, CADPS2, ENSG00000205534, MAPK6, RALBP1, ARF1, SMG1, STAU1,
SETD4, CEP128, RLF, MED20, DNAJC27-AS1, RN7SKP30, MITD1, AC131235.3, ENSG00000273155, STMN1, LIPT1, AC015795.1, BRF1, RAD9B, RETSAT, POLG2, NOP9, GEM, P4HB, CUL9, FZD4, ENSG00000276528, TRIM23, ING1, TBC1D13,
LYRM4, TMEM87A, MXD1, SYF2, ARHGEF16, LINC00898, RNU6-220P, COX16, ENSG00000120709, AGAP1, AAMDC, EDRF1-DT, NCOA4, MTCO3P12, ENSG00000240875, GATB, CYP1B1-AS1, ZSWIM4, AC148477.2, ENSG00000248337, ATG7, GHET1, AIRIM, PPP4R3B, PTPN12,
LINC02709, ENSG00000264057, NFIX, THAP5, THAP2, ALG1L9P, ITPA, DYNLL1, UBOX5, LRP10, DNM1, CRAT, EIF3K, LINC00662, POC1A, TSR2, PPP2R3B, SLC25A45, CPEB4, RCN1, PML, LMNB2, HPS6, MIR4258, ENSG00000272645,
MTMR4, AC026191.1, PIM2, TLE2, SNAPC5, CSPP1, ATRAID, DDX11L5, HM13-AS1, SCN4B, E2F4, ABT1, IMPACT, MCRIP2, IRF9, FADS6, SERPINI1, TXNDC12, WDR45, SFT2D3, UBN2, SRSF10, SMPD4BP, RPTOR, RNF185,
TRBV6-7, IMPDH2, ARPC2, DHRS7B, ENSG00000258633, ACAP3, RPL9, NCDN, ENSG00000260018, RNF121, NUP42, KCNN4, UCP2, ERI1, FENDRR, FBXL9P, SSNA1, AL355297.2, ENSG00000250900, EXOSC4, SLC28A2-AS1, NUDT2, CHLSN, LINC02613, ARF4,
CXorf58, SND1, DYNC2LI1, TBX15, DENND5A, SLC67A1, RPS27L, UQCR10, SERINC3, ENSG00000250455, AC010336.1, SHANK2, PAIP2B, DNAAF1, AKAP1-DT, UQCC6, ERO1B, AC005486.1, NXF1, CTSD, ZSWIM1, MARCHF10, RNF13, SLIRP, SFMBT2,
AMMECR1L, PLXNB2, LINC00680, MIR22HG, AC022509.4, POMK, COG2, KMT2D, PCM1, ZNF266, UBTD1, ADAR, ENSG00000280312, AL008635.1, SRSF8, LINC00240, TPRA1, UBC, RASGRP3, ENSG00000255073, POLR1A, ATF6, LENG1, LINC00957, LSS,
STX18-AS1, ZNF484, DPH7, ARHGEF7, FOXP2, SEPTIN11, USP5, LARP1, SNORA24, ENSG00000233492, FAM135A, LINC03100, ENSG00000267261, ESRP2, EPB41L4B, SAP30, AC126696.1, TBC1D10B, IP6K2, MT-TL2, CD55, POLR2C, RFFL, ENSG00000240667, EXOC7,
SPRED2, SERPINF1, PRR5, GARRE1, UBQLN4, ACAD8, RBM23, RBL2, SIDT2, NENF, TRCR1, SLMAP, EGR2, DMAP1, POLRMT, PYROXD1, SEPTIN7-DT, ENSG00000264300, FN3KRP, DBNL, MIR1275, ADARB2-AS1, CELF1, TOB1-AS1, RPS13P8,
KRTCAP2, ENSG00000272162, CTTN, TTC14, COPE, ZNF594, CUTA, NAT10, ENTPD1-AS1, PARS2, PRR14L, SIRT3, MYPOP, ZDHHC4, ANG, SLC35B1, FEM1A, MIR4727, CCNG2, CCNDBP1, ZNF511, PPP1R37, TDP1, CHMP4A, VGLL4,
RPS3A, CAMLG, PBX1, HMGA2, ACADVL, NRG2, AP1M1, ENTPD6, UCHL1-DT, EXOSC9, SNRPE, ENSG00000262099, AC093424.1, MIR3164, RNF217, TUBE1, SNX1, ZNF165, ARMC1, CNST, ENSG00000237436, HROB, GNPTG, JUP, BET1,
MZT2B, KRT18P55, ENSG00000230310, CALCOCO2, AP005137.2, CREBRF, COG8, CIAO2A, LINC02532, MTMR9, ZNF438, SHOC2, POLR1G, TASOR2, ENSG00000248861, GFAP, GMCL1, H2BC7, TRIP13, PSMB4, H3C9P, ZNF461, CFAP126, AP001619.1, HAGH,
PLK5, SPACA5, AC093010.2, ZNF212, TMEM59, BAG6, FAM228B, EOLA1-DT, CBLL1, NDUFV3, C8orf44, AC009163.7, PDE4D, CHSY1, ENSG00000228293, CCDC28A-AS1, RPP14, C19orf53, ZNF843, NSL1, CASP7, ENSG00000228265, CYTH2, TTI2, PCSK6,
MYNN, EEF1A1P23, ENC1, AC108693.2, NELFA, FBXL12, ENSG00000256407, CNKSR1, ENSG00000254247, CDKN2C, SNORA21, SLC2A1, FSD2, GDAP2, AC142472.1, MT-TH, RPS11P5, OTUD1, NAA25, C2orf42, LSM11, LINC02371, OLMALINC, MTG2, CALN1,
PSMG2, PER1, CCDC163, LINC02908, PHF12, RPL41, AGBL5, CCDC57, TRDV1, KPNB1, MZF1, H2AC7, GTF3C3, PHIP, RPGR, CSNK2A1, ENSG00000249069, LOC124904917, LIX1L, FNBP4, PTPA, FMR1-AS1, UEVLD, H4C4, HIPK1,
ENSG00000215154, METTL13, RNU1-5P, SKIC8, ENSG00000259826, TIMM13, PCSK6-AS1, AL158835.2, LINC01275, AC078883.2, AC005523.1, PPM1K-DT, HSPA1B, KIF20A, ANKRD42, ENSG00000267446, NEDD4, MSL3, EIF3F, ZNF615, BUB1B, MRPS21, GLIS2, TJP1, MAP2K5,
TNFAIP2, CA5BP1, MSH5, WDPCP, BCLAF1, ENSG00000242154, TMC8, BBS9, ASB8, CIB4, HOXA9, ENSG00000145075, USP1, RPGRIP1L, CHTOP, PSMC2, KIFC2, LYSMD1, RNU4-2, RNU6ATAC36P, AC132872.2, TAF6, ENSG00000230438, NUF2, CHMP2A,
ZGRF1, CEP350, RANBP2, GOLPH3, ENSG00000283367, GBA1, CSF2RB, ZMYND11, UBE2QL1, KBTBD3, NOP53, ZNF143-AS1, KLHL20, AC016738.1, ATG16L2, ADGRL1, MTHFD2L, GLA, MAK, MED16, COL12A1, ICAM4-AS1, TAF10, PPM1G, AKT3,
BMAL1, TBC1D23, AC099681.2, MRPL17, LTN1, WIPI1, FKBP3, KLHDC4, SNORD1C, DEPP1, AC108002.1, CYB5D2, DDX27, PMP22, AMIGO2, GOLGA5, MED17, MIR30A, TBX2, AHSA1, WDR35-DT, WDR59, AC023790.2, LOC101929609, CDC14A,
BCAS2, RPS29, PTMA, PCAT7, ZNF584, TMEM237, SCRN3, USP21, FBXO8, AL136361.1, RBPJL, GBA1LP, NAA38, BCKDHA, AP5Z1, RCAN1, ASIC1, ANKRD42-DT, RNU6ATAC, ENSG00000263963, ADAMTS6, CHRDL2, RAD51B, MROH1, HIGD2A,
CDC26, ENSG00000115239, CDK19, ENSG00000224761, NDC80, ANAPC2, SRGAP3, AC231533.1, TIA1, YPEL3, PAM16, PHC3, TRIM11, DYRK4, LGI4, ZC3H13, SH3BP1, UBQLN1, RNY1, SLC16A1, THAP6, AC009560.1, NFYC, PPIP5K2, ENSG00000004866,
ENSG00000229498, PTGES3L, TBC1D32, CHD9, HELQ, ENSG00000247199, ADD3, ST6GALNAC2, MT-TS2, ZKSCAN2, VPS41, ZNF271P, ZKSCAN8, SRSF1, VMA12, DCP2, SRSF5, MFAP3, RNA5SP535, CDK17, TUSC2, DNTTIP1, GPR160, CAGE1, DDX39B-AS1,
TBL1XR1, STK11IP, SRP9, PEX3, PNRC1, SYCE2, AL662791.1, PRKD2, TSFM, ENSG00000158747, PWWP2A, TMEM222, AC012615.1, MIR4466, ELOC, OXCT1, MIR1538, AP3S2, UBAP2, MKS1, STC2, POLR2H, DENR, BMF, TOP2A,
SLC35E1, MGRN1, DCLRE1B, SREK1IP1, HGH1, CD2BP2, FUS, FMR1, PHACTR3, PXN-AS1, RAP1GAP2, TRIM52, SHBG, ENSG00000253633, LINC00689, FRAT1, PI4KA, MAGOH-DT, IL5RA, DUSP4, RPS6KA5, ENSG00000266959, ENSG00000283549, ZNF597, LOC124900220,
RNU2-63P, LINC01503, ENSG00000226944, SYCP2L, TFAM, ARNT, HOXA3, FOXK2, HEXA, JPH2, ENSG00000144455, SPIDR, SF3A2, BRF2, GATA6-AS1, LINC02982, GPC5-AS1, DPY19L3, FNIP2, HMGB3P22, BACH2, DNAAF10, ZEB1, OAT, LINC02453,
GTF3C5, ENSG00000233396, SEPTIN5, PAK1IP1, GTPBP1, COX7C, FOXA1, ODF2, ZC3H12A, ADGRB2, SLC38A2, CLASP1, AARSD1, LOC105371083, ZSWIM8, STAG2, TRAM2-AS1, COMMD10, ZNF221, MEIS1, ENSG00000253290, CHST14, DSTYK, HECW2, KDM4A,
DHX8, IREB2, MTIF3, RPL13A, HP1BP3, GNA15, ENSG00000259522, GNL1, CRIPT, EBLN3P, ALDOA, ZNF514, PLAC8, GRB10, RRP9, IDI1, FAM43A, DNAJB4, LINC00173, AC124067.4, COQ8A, PDE4B, RBM3, KHSRP, ENSG00000260233,
PFKM, SIRT4, MPDU1, HNRNPA2B1, RRS1, AC135178.4, VIRMA-DT, ASIC4, AP3M2, GNB5, AC008897.2, PEX6, OSBPL5, SPPL3, LIPH, ATP8B1-AS1, RCL1, H2AC13, ZC3H12D, ENSG00000270024, SNRNP70, ENSG00000279840, SEMA3E, ERRFI1, PTGES3L-AARSD1,
ZNFX1, LOC124904546, MRPL47, DHX40, DHX37, TCN1, CFDP1, ADO, NHSL1, ASNSD1, DDX10, CAPZA2, TLE3, HMGCR, AL390254.1, ENSG00000262633, ACLY, CASP9, Z93241.1, RPSAP31, MAML3, CDC40, DST, IFT20, THOC1,
H3-3B, ABHD18, GZF1, GLO1, RHOBTB3, IFT122, ENSG00000271538, JCAD, ZFYVE19, SLC44A1, NKAPP1, SNORD42B, BSDC1, DDX28, ENSG00000225969, HPS4, MBTD1, AC245014.3, RUNDC3B, PIK3IP1, DNAJC16, DCTN2, BEX2, LIN54, ANGEL1,
NADK2, MRPS31P5, MDM2, ZBTB35, GMPR2, MINCR, CHMP1B, HNRNPH2, PPP4R3A, ENSG00000274086, AL645939.4, PROX1, UFC1, H1-9P, EEF1AKMT3, ENSG00000279283, FLRT3, CDIPT, COMMD3-BMI1, ZNF608, CFAP70, IGF2R, SLC49A4, ENSG00000274760, MBTPS2,
STON2, IRAG1, MANCR, G6PC3, THUMPD3, MED6, WSCD1, NBR1, RNVU1-21, MRPL43, KRT7, UCA1, ASPSCR1, TFB2M, SKA2, WDR36, SNX8, SAP30BP, SLC25A11, PI4K2A, MRPL54, RAB9A, MFSD8, GAS1, CASP1,
TENM3, ENSG00000181355, GRPEL2, ENSG00000269139, OPN4, LMNTD1, LTK, NOD2, BBC3, RPL26L1-AS1, LARS2, TWNK, SPOCK2, VPS33A, H4C5, GPN3, EOLA1, STPG3, TTLL3, ZNF775, ACIN1, TMEM242, CASKIN2, ENSG00000259275, GCGR,
UQCRC1, SPTLC1, PLEKHJ1, AC009133.4, AC116021.1, C5AR1, PMS2P3, SARNP, PLEKHA4, ENSG00000272407, ENSG00000267001, RPS21-DT, ENSG00000237530, MAP2K1, CKAP2L, SELENOS, TRAM2, ENSG00000267325, SDCCAG8, STMN3, SART1, SMPD4, EXOC4, ENSG00000167807, PIK3R2,
H1-10, NR4A2, SLC16A5, WDR83, MAD2L1BP, KCNJ12, ENSG00000272994, MPP7, CUL5, AC245140.2, SHLD2, ANK3, ILF3, RNU5E-1, AK6, NRAV, LZTS2, CHCHD5, SH3RF2, SNRPD3, GABARAP, C12orf43, STX5-DT, POP4, H2AC25,
VTRNA1-3, ENSG00000224579, CPLX1, KIFBP, OGT, MARK2, FREM2, TMEM97, FRMD4B, MN1, NLK, EPC2, TRIM38, ACOX3, RPL34, TBX3, ITFG2-AS1, AL445471.2, BLM, ENSG00000182912, CELF2-AS2, AQR, CFAP46, RBBP8, RNU6-9,
LENG9, VASP, XPNPEP3, RPL27, RAB7A, ARID4B, LINC02458, YPEL5, ENSG00000228839, YBX3, NUDT6, PLOD3, TUBGCP6, HCG15, RDM1, ZNF581, EMC1, PMPCB, AKAP9, PDCD11, SEMA3B, HSF1, NUDT21, AP001160.3, SMAD4,
SNORD82, ENSG00000224629, ENSG00000268173, ATP6V1G2, PFKL, DHX36, RNU5A-1, ADAMTSL5, LOC124902723, ZNF862, NDUFA11, PRDX1, LAMA4, AL592295.4, TTI1, ENSG00000278050, ENSG00000167774, TBC1D14, SPRTN, TMEM38B, EHMT1, UQCRH, TADA1, URI1, RPL5,
CAAP1, ULK4, VIRMA, ENSG00000259867, VMAC, RACGAP1, CLEC16A, THAP9-AS1, VPS35L, TXNDC9, PANK3, ENSG00000261886, CEP89, NUMA1, IFRD1, POLR2K, C3, MGME1, XNDC1N, TSPAN5, AIDA, AC090360.1, IL4I1, DNAJC25-GNG10, RAD54L,
AC007881.3, YJU2B, AP2A1, CREB3L4, PMEL, ENSG00000237864, NUP160, UBL7-DT, C12orf76, ERICH1, FOXH1, AMDHD2, JPX, CASP8AP2, SLC25A26, SOX12, SNHG33, SLC22A2, MTX1, CEP162, AL360012.1, SMC2, KIF15, ENSG00000283219, AC073283.2,
UNC13D, SDHD, INTS12, APEX1, ENSG00000283618, SNRNP25, ENSG00000212978, KYAT1, LTBP3, MAGOHB, MAP2K7, MAPK1, TSACC, FRG1-DT, SPSB1, LSM14A, CCDC47, ERC1, MIR3178, SMAD7, S100A6, SLC2A11, RAI1, PAAF1, SLC25A3,
AP003031.1, CCDC159, NGDN, XAB2, TTC13, CRACD, ENSG00000260927, UNG, IFT74, IQGAP1, GGA3, LAMTOR5-AS1, ZNF609, AC106028.5, OBSCN, SLC25A5P5, ENSG00000197912, ABCE1, ENSG00000240790, C10orf88, RNU6-253P, MIR548AW, FAM32A, ENSG00000273062, MKRN1,
NAA80, PRR11, SIAH1, MTO1, SHARPIN, MSTO1, PVT1, TRMT1, COQ7, TWF2-DT, TOR1A, FGD2, CDK11B, CLK1, ZNF721, EAPP, USF2, TPP2, MIR7-3HG, ALG1, SKIDA1, STX18, TMEM30A-DT, SRPK2, RASAL2,
ENSG00000269032, CWF19L2, LOC127814295, CCDC86, PARP3, EXPH5, AKR7L, RBM42, NOP16, SCN8A, ENSG00000263307, SCARNA16, SLC35E4, PPP1R9B, ATXN2, ZCCHC24, CYC1, AC116025.2, LOC107986277, BOLA1, PPP1R16A, CFAP36, ENSG00000269637, GGA1, PYCR2,
ENSG00000236648, ZNF268, ENSG00000231170, NUSAP1, GEMIN8, MPV17L2, RTL10, RORA-AS1, BEX4, ENSG00000239969, OIP5-AS1, CLIP1, ERAL1, RPS25, EED, ZBTB6, DUSP19, RPS5, TATDN3, SLC38A1, ENSG00000267750, MDP1, ENSG00000249572, AC011498.1, PSMB1,
HOXC4, FASTKD1, TLL2, CYCS, MEF2D, ZMAT5, WDR20, ZFAND2B, OPTN, RFTN1, MZT2A, MMADHC, SCUBE1-AS1, GLI3, RPL10P9, NR1D2, ZNF473, VPS72, ZBTB41, DHRS1, VAPB, TFAP4, FAM234A, CELF4, GALNT12,
OMA1, KDM2B, AC137590.2, DHODH, EFNA3, PLS3, FYN, ZNHIT1, CNOT11, RAP1A, KBTBD6, ATP2B4, RPL23AP79, LTBR, GTF2IRD1P1, VAC14, SMARCAD1, ENSG00000196951, JARID2, CAV2-DT, TIGD2, ZNF136, ARL6, ENSG00000256100, ARHGAP45,
IPO8, SEMA4B, SYS1, NPIPB2, ANKHD1-DT, MLYCD, ATP5PO, TXNRD1, RUSF1, ENSG00000254692, BX890604.1, LINC02593, PHAX, UBA6, PRSS29P, TRAF6, FLAD1, RGS5, LCORL, CLNS1A, ENSG00000198857, HEATR1, SBNO1, USP48, MATN4,
SEC23IP, CHST12, ZNF410, FASTKD5, RPS28, UACA, ATP6V0CP3, TCF4, AKAP10, IST1, EIF4B, ENSG00000266904, SBDS, NIP7, TSLIG2, FRG1, BRSK1, SRSF2, KIZ, SDHB, PELP1, ZNF548, ERAP1, RBSN, PDHX,
RAB3D, SNRNP27, SCARNA2, ANAPC10, SNORD48, RBBP6, FBXL6, RPL14, CLK2, AC016257.1, PHAF1, ZNF254, FAM8A1, SSU72-AS1, XXYLT1, CAPZA1, MARK3, ZNF510, SREBF2, CEP44, ING3, ENSG00000259984, TBC1D19, TSC22D1, HOXB2,
ICAM5, CCDC167, AL590438.1, TMEM192, CORO7, ANAPC5, LPCAT1, MITF, PDLIM2, PURPL, RNF220, AL139412.1, DORIP1, DAZAP2, SHPRH, TGM2, NFX1, RARG, QRICH1, LINC00355, SLC49A3, NPHP4, DESI1, PTGES3, NRBF2,
FBXL8, TTC27, ZNF566, ENSG00000186301, SMARCD3, ENSG00000261147, ERCC5, CENPF, HINFP, TMEM117, TOMM20, ENSG00000224836, LNP1, TDG, CFL1, KRR1, MRPL49, AC067930.1, ENSG00000283352, GPALPP1, PDGFC, ATP6V1F, PRPF38B, ENSG00000264772, ATP6V0D1-DT,
USF1, MCTS2, DGKD, PIP5K1A, TMEM114, TMED4, ENSG00000257060, ZBTB2, AC090912.1, WEE1, PAGR1, BZW2, TYW2, CUL4B, LPXN, DDX39B, ENSG00000268614, PHF20, SLC35E3, ZNF704, HINT3, CCM2, OBSCN-AS1, AC118754.2, TRAF3IP2-AS1,
ACY1, CABYR, MIR762HG, CHD2, CIDECP1, PAXBP1-AS1, HBP1, KRI1, NEU1, RPS21, METTL3, PPIL3, MCCC2, CHAF1A, EEF1D, CUTC, USP30, ZNF567, TIMM10B, DBF4, LINC01107, RNVU1-2A, CALCRL, ENSG00000269590, CCDC142,
SPTAN1, C9orf72, MTRFR, ITPR1-DT, CYP2R1, GFUS, COPS7A, DDX18, PRMT5, GOPC, RALGDS, DHTKD1, ENSG00000280987, CDH24, PRKAR1B-AS2, MTERF3, WBP2, UBE2I, LNPEP, GOLGA8B, RN7SL1, KAZN, HOXA13, CAB39L, ENSG00000228903,
RFC5, ADHFE1, MYBBP1A, DAB1, HSPBAP1, DRAM2, ENSG00000250666, ADNP, ORMDL3, ANKHD1-EIF4EBP3, TAPT1, KRABD2, TAF5L, DNAJC30, TMEM69, ENSG00000278708, COA4, FADD, DHRS13, SARS2, ESYT1, PRPF40B, SDAD1P1, AL133551.1, MBTPS1,
STAT1, SACK1H, FBXL19, AC127002.2, RPL7L1P21, GDF5, MED28, ZDHHC8, ATF6B, CSTF1, ENSG00000105694, ZER1, FAT3, ZNF599
